# Warburg Effect

Organism: Mus musculus
Source: SMPDB, Enrichment Map gene sets
Note: members projected from human orthologs

Genes (38):
Sdhb Tktl1 Gapdhs Acly Rpia Sdhd Pfkm Ogdh Slc16a1 Aco1 Cad Mdh1 Eno1b Idh1 Gpi1 Pkm Bpgm Fh1 Slc2a13 Glud1 Sdhc Gls Sucla2 Idh3g Mpc1
Ireb2 Pgk2 Pdhx Taldo1 Sdha Bckdhb Cs Gsr Hk1 Idh3a Aldoc Pgd H6pd

Identifier: SMP0086930
